Posterior Leukoencephalopathy Syndrome
Homo sapiens, Rat Genome Database disease ontology annotations

A condition that is characterized by HEADACHE; SEIZURES; and visual loss with edema in the posterior aspects of the CEREBRAL HEMISPHERES, such as the BRAIN STEM. Generally, lesions involve the white matter (nerve fibers) but occasionally the grey matter (nerve cell bodies).

Identifier: DOID:9001074
Synonyms: Posterior leukoencephalopathy syndromes; Posterior reversible encephalopathy syndrome; Posterior reversible leukoencephalopathy syndrome
Parent terms: is a syndrome; is a Leukoencephalopathies; is a hypertensive encephalopathy
Evidence codes: EXP inferred from experiment

Genes annotated directly (1):
- TGFB1 (transforming growth factor beta 1): EXP from CTD PMID:29483653
